GO term: chaperone-mediated protein complex assembly
Species: Pseudomonas aeruginosa PAO1
Database: Gene Ontology annotations
Description: The aggregation, arrangement and bonding together of a set of components to form a protein complex, mediated by chaperone molecules that do not form part of the finished complex.
Identifier: GO:0051131
Synonyms: cellular chaperone-mediated protein complex assembly; protein complex assembly, multichaperone pathway
Parent terms: is a protein-containing complex assembly
Aspect: biological process
Evidence codes: IBA biological aspect of ancestor; IEA electronic annotation; IMP mutant phenotype

Genes annotated directly (2):
- narJ (respiratory nitrate reductase subunit delta): involved in, IEA; IBA
- pcrH (regulatory protein PcrH): involved in, IMP PMID:14673772
